nf-kappa-b
Homo sapiens, Harmonizome dataset Phosphosite Textmining Biological Term Annotations

Set type: biological term
Association: protein-biological term associations by occurrence of biological term in abstracts of publications describing phosphosite on protein
Measurement: association by text-mining

Genes (157):
RPS6KB1, EIF4EBP1, PRKD1, IRF3, CCND1, NRIP1, CASP1, JAK2, HSF1, TRAF2, NKX3-2, MAPK3, NFKBIA, IKBKG, BBC3, SRC, CTNNB1, CSF2RB, CEBPB, TRAF4, WASL, MAP3K14, LRRFIP2, EIF2S1, RET,
TLR8, GYS1, TAB1, TIRAP, TXN, JUN, CREB1, C3AR1, PRKCB, AKT1, IRAK1BP1, POLR2A, DOK1, TNFAIP3, STAT5A, VCP, KIT, MAVS, STK39, CD79A, SIRPA, TAB2, GLO1, CDK1, SGK1,
PRKAA1, MYL12B, TLR5, TP53, MAP2K2, S100A9, EGFR, EP300, RPS6KA4, WWOX, GSK3A, RPS6KA5, NDRG1, MAPK1, IRAK1, SMAD2, MDM2, H3-3B, IKBKE, PTK2, CHUK, CARD11, BLNK, IL1R1, RAF1,
ITGB3, MAPK8, NFKB2, TSC1, REL, IRS1, MYC, CCDC50, PAK1, TAX1BP1, PPM1B, MAP3K8, SYK, SP1, MAP2K1, TGM2, PRKCZ, PXN, CRTC2, RPS6KA3, H3-3A, MAP3K3, ATM, MTOR, PIK3R1,
GSK3B, IKBKB, PIAS1, LCK, BCL10, STAT1, MERTK, STAT3, MAP3K7, NCOR2, HEXIM1, CREBBP, TBK1, RELB, EIF4E, LCP2, APBB2, BEX1, TNFRSF1B, ATF1, RB1, HSPB1, CEBPE, NFKBIB, MAPK9,
BAD, CARD9, PPP2CA, RPS3, BLVRA, PRKCQ, PRKCI, PRKCD, TLR3, RIPK4, NFKB1, ATF2, H3C1, PRKCE, RPS6KA1, EIF2AK2, MST1R, CYLD, CHEK1, IP6K2, IRF4, MAP4K1, TP73, PRKAA2, TLR4,
RELA, MAPK14, CD28, STAT5B, TRAF1, CFLAR, AKT2
